# hippocampal pyramidal neuron differentiation

Organism: Mus musculus
Source: Gene Ontology annotations
Aspect: biological process
Evidence codes: IMP mutant phenotype

The process in which a relatively unspecialized cell acquires specialized features of a hippocampal pyramidal neuron, a pyramidal cell of the hippocampus.

Genes annotated directly (1):
- Kcnq2 (potassium voltage-gated channel, subfamily Q, member 2): acts upstream of or within, IMP PMID:15608631

Identifier: GO:0097432
Parent terms: is a pyramidal neuron differentiation; is a cerebral cortex neuron differentiation
